Set: 15735721-Table1
Species: Homo sapiens
Database: Harmonizome dataset GeneSigDB Published Gene Signatures
Study: PMID:15735721
Link: http://genesigdb.org/genesigdb/signaturedetail.jsp?signatureId=15735721-Table1
Set type: PubMedID
Association: gene-PubMedID associations by PubMedID of publication reporting gene signature
Measurement: association by data aggregation

Genes (49):
- ABCA1 (ATP binding cassette subfamily A member 1)
- ADM (adrenomedullin)
- AGT (angiotensinogen)
- AKAP12 (A-kinase anchoring protein 12)
- ATF3 (activating transcription factor 3)
- BCL3 (BCL3 transcription coactivator)
- BCL6 (BCL6 transcription repressor)
- C3 (complement C3)
- CCL2 (C-C motif chemokine ligand 2)
- CEBPD (CCAAT enhancer binding protein delta)
- CTSB (cathepsin B)
- DUSP5 (dual specificity phosphatase 5)
- EFNA1 (ephrin A1)
- EFNB2 (ephrin B2)
- FEM1C (fem-1 homolog C)
- FGA (fibrinogen alpha chain)
- FGB (fibrinogen beta chain)
- FGG (fibrinogen gamma chain)
- FLNB (filamin B)
- FOSL1 (FOS like 1, AP-1 transcription factor subunit)
- GFPT2 (glutamine--fructose-6-phosphate transaminase 2)
- HEG1 (heart development protein with EGF like domains 1)
- ICAM1 (intercellular adhesion molecule 1)
- IGFBP1 (insulin like growth factor binding protein 1)
- JUN (Jun proto-oncogene, AP-1 transcription factor subunit)
- LBP (lipopolysaccharide binding protein)
- LDLR (low density lipoprotein receptor)
- NPC1 (NPC intracellular cholesterol transporter 1)
- PALM2AKAP2 (PALM2 and AKAP2 fusion)
- PFKFB3 (6-phosphofructo-2-kinase/fructose-2,6-biphosphatase 3)
- PLIN3 (perilipin 3)
- PLPP3 (phospholipid phosphatase 3)
- SAMD4A (sterile alpha motif domain containing 4A)
- SERPINB3 (serpin family B member 3)
- SFN (stratifin)
- SLC2A14 (solute carrier family 2 member 14)
- SLC2A3 (solute carrier family 2 member 3)
- SLC4A7 (solute carrier family 4 member 7)
- SOCS3 (suppressor of cytokine signaling 3)
- SOD2 (superoxide dismutase 2)
- SPIDR (scaffold protein involved in DNA repair)
- STAT2 (signal transducer and activator of transcription 2)
- STAT3 (signal transducer and activator of transcription 3)
- TEAD4 (TEA domain transcription factor 4)
- THBS1 (thrombospondin 1)
- TMEM184B (transmembrane protein 184B)
- TRIB1 (tribbles pseudokinase 1)
- UGCG (UDP-glucose ceramide glucosyltransferase)
- ZFP36 (ZFP36 zinc finger CCCH-type)
